hsa-miR-503
Homo sapiens, Harmonizome dataset TargetScan Predicted Nonconserved microRNA Targets

microRNA 503. microRNAs (miRNAs) are short (20-24 nt) non-coding RNAs that are involved in post-transcriptional regulation of gene expression in multicellular organisms by affecting both the stability and translation of mRNAs. miRNAs are transcribed by RNA polymerase II as part of capped and polyadenylated primary transcripts (pri-miRNAs) that can be either protein-coding or non-coding. The primary transcript is cleaved by the Drosha ribonuclease III enzyme to produce an approximately 70-nt stem-loop precursor miRNA (pre-miRNA), which is further cleaved by the cytoplasmic Dicer ribonuclease to generate the mature miRNA and antisense miRNA star (miRNA*) products. The mature miRNA is incorporated into a RNA-induced silencing complex (RISC), which recognizes target mRNAs through imperfect base pairing with the miRNA and most commonly results in translational inhibition or destabilization of the target mRNA. The RefSeq represents the predicted microRNA stem-loop. [provided by RefSeq, Sep 2009] (NCBI Entrez Gene Database, 574506)

Link: http://www.targetscan.org/cgi-bin/targetscan/vert_70/targetscan.cgi?mirg=hsa-miR-503
Set type: microRNA
Association: target gene-microRNA associations predicted using nonconserved miRNA seed sequences
Measurement: association by computational motif search

Genes (241):
FEZ1, VAMP1, MYOM3, KCND3, CYB5D1, UNC80, ZNRF2, MYO7A, FAM32A, GDAP2, CYB561, LIPG, APOBEC3F, LCE6A, SLC2A4, POLE, VTCN1, SPOUT1, KLHL26, TM2D2, RD3, DNAAF3, CPED1, TRIM56, WEE2,
TAT, GOLGA1, WWC1, EMC6, KLF8, ZBTB32, LOC100506388, COXFA4, MAPK8IP2, HOXC13, MSR1, ELP3, EDARADD, SLC12A7, CLDN1, ODF2L, TTC7A, CCN4, RPA4, CANT1, SDCBP2, ADAMTSL5, SEC14L1, PARD6G, RAD52,
MCRIP2, BBC3, ADAMTS5, GALNT13, TFCP2L1, TERF2IP, DUSP9, PBLD, CRH, ANK3, KCTD14, NDUFC2-KCTD14, MELTF, SLC26A4, OVOL1, IL20RA, C6orf118, ZNF592, BTBD9, FAM43B, DNASE1L1, FCGR1A, PSMD7, KSR1, MTCH2,
TYW1B, CTNNA1, DCAF10, TTC33, RAB12, ZNF317, REG4, USP7, SEMA4D, ATG5, PERP, ACADL, MTAP, C1QTNF1, CLTC, STRADA, GGPS1, YRDC, CDON, DDHD2, FZD10, MEPCE, GADD45G, WWP2, SMIM43,
KRT32, IGF2, HNF1A, MAGEA5P, LOC100533997, ZNF695, DCAF17, TCF7L2, RBFOX3, CCDC83, RBM6, DZIP1, MOK, ZSCAN9, OOEP, IKBKG, PABIR3, LYPLAL1, PAPOLG, OSBPL7, CTDP1, KLHDC7B, DNM2, RS1, SLITRK4,
CYB561A3, PIK3R6, COL4A1, PTCD3, SLC9A8, TFPI2, AGA, AMIGO3, ATXN7L2, KIF16B, RANGAP1, HSPA12A, FUCA1, ATAD5, LIMS3, TGFBRAP1, LIMS4, TPM1, SARM1, ASAP1, SMARCA1, TCP10L2, BORCS8, MAMDC2, ANGPT2,
SLC9B2, PRKACA, SEC16A, TMEM100, RIC1, USP45, OTP, BTF3, STK33, LINC01565, CDK5RAP1, RTF2, TBC1D28, ZNF280D, KLHL2, IST1, MEX3C, FAM171A1, WDCP, DMRTA2, PRR34, LAMP3, DPP9, ARL3, TBC1D8B,
DCANP1, HSPA8, NLRC3, SIRT4, KBTBD2, ZNHIT6, CCL5, NAE1, TMEM132B, TTC23, ARMCX1, ZPR1, ZNRF3, TUT1, LAMP2, MGAT4A, DHCR24, RHOG, BTAF1, ZBTB34, LCE1E, CDHR1, PYCR2, EMC4, BCR,
SALL3, TNFSF13B, GNAT1, C10orf105, KIF5A, TSEN2, SYT10, EXT2, BMPER, FOXL2NB, CIDEA, ZC3H13, EFCAB5, TIGAR, CCDC181, DDX54, POLR3F, ABRAXAS2, LRRFIP1, KLHDC8B, DDX28, YIPF6, EIF4H, TRIM7, ARHGAP28,
POLR3A, SCRN1, SLC26A11, TCHP, CYB561D1, GLE1, DOT1L, CNNM3, TPRX1, LDHA, AKIRIN1, SON, GPC3, NID1, SEL1L3, LSM11
